mitomycin C
Homo sapiens, DSigDB

Evidence: approved drug, ChEMBL activity

Targets (5):
- CYP2C19 (cytochrome P450 family 2 subfamily C member 19)
- CYP1A2 (cytochrome P450 family 1 subfamily A member 2)
- CYP2D6 (cytochrome P450 family 2 subfamily D member 6 (gene/pseudogene))
- CYP3A4 (cytochrome P450 family 3 subfamily A member 4)
- CYP2C9 (cytochrome P450 family 2 subfamily C member 9)
